Set: Hemolytic uremic syndrome
Species: Homo sapiens
Database: Enrichr library Rare Diseases AutoRIF Gene Lists
Set type: genes associated with a disease
Resource: https://amp.pharm.mssm.edu/geneshot/

Genes (105):
- ABO (ABO, alpha 1-3-N-acetylgalactosaminyltransferase and alpha 1-3-galactosyltransferase)
- ACE (angiotensin I converting enzyme)
- ADAMTS13 (ADAM metallopeptidase with thrombospondin type 1 motif 13)
- AGA (aspartylglucosaminidase)
- ANG (angiogenin)
- APC (APC regulator of Wnt signaling pathway)
- BAD (BCL2 associated agonist of cell death)
- BAX (BCL2 associated X, apoptosis regulator)
- BCR (BCR activator of RhoGEF and GTPase)
- C2 (complement C2)
- C3 (complement C3)
- C4B (complement C4B (Chido/Rodgers blood group))
- C5 (complement C5)
- C9 (complement C9)
- CA2 (carbonic anhydrase 2)
- CAD (carbamoyl-phosphate synthetase 2, aspartate transcarbamylase, and dihydroorotase)
- CAPS (calcyphosine)
- CASP1 (caspase 1)
- CASP3 (caspase 3)
- CAST (calpastatin)
- CBL (Cbl proto-oncogene)
- CBLC (Cbl proto-oncogene C)
- CCL2 (C-C motif chemokine ligand 2)
- CCL4 (C-C motif chemokine ligand 4)
- CD14 (CD14 molecule)
- CD22 (CD22 molecule)
- CD34 (CD34 molecule)
- CD4 (CD4 molecule)
- CD40 (CD40 molecule)
- CD46 (CD46 molecule)
- CD55 (CD55 molecule (Cromer blood group))
- CD59 (CD59 molecule (CD59 blood group))
- CFB (complement factor B)
- CFH (complement factor H)
- CFHR1 (complement factor H related 1)
- CFHR2 (complement factor H related 2)
- CFHR3 (complement factor H related 3)
- CFHR4 (complement factor H related 4)
- CFHR5 (complement factor H related 5)
- CFI (complement factor I)
- CFP (complement factor properdin)
- CIC (capicua transcriptional repressor)
- COIL (coilin)
- CR1 (complement C3b/C4b receptor 1 (Knops blood group))
- CRP (C-reactive protein)
- CTNS (cystinosin, lysosomal cystine transporter)
- DGKE (diacylglycerol kinase epsilon)
- EGFR (epidermal growth factor receptor)
- EPO (erythropoietin)
- ESPN (espin)
- FAS (Fas cell surface death receptor)
- FGF2 (fibroblast growth factor 2)
- FH (fumarate hydratase)
- G6PD (glucose-6-phosphate dehydrogenase)
- GAL (galanin and GMAP prepropeptide)
- GALE (UDP-galactose-4-epimerase)
- GAN (gigaxonin)
- HP (haptoglobin)
- ICAM1 (intercellular adhesion molecule 1)
- IL10 (interleukin 10)
- INVS (inversin)
- KIT (KIT proto-oncogene, receptor tyrosine kinase)
- LCN2 (lipocalin 2)
- LEP (leptin)
- LUM (lumican)
- MAG (myelin associated glycoprotein)
- MAL (mal, T cell differentiation protein (MAL blood group))
- MIP (major intrinsic protein of lens fiber)
- MMACHC (metabolism of cobalamin associated C)
- MTHFD1 (methylenetetrahydrofolate dehydrogenase, cyclohydrolase and formyltetrahydrofolate synthetase 1)
- MTHFR (methylenetetrahydrofolate reductase)
- MTOR (mechanistic target of rapamycin kinase)
- NRL (neural retina leucine zipper)
- NSF (N-ethylmaleimide sensitive factor, vesicle fusing ATPase)
- NUCLEOLIN (nucleolin multifunctional protein)
- PIP (prolactin induced protein)
- PKD2 (polycystin 2, transient receptor potential cation channel)
- PKHD1 (PKHD1 ciliary IPT domain containing fibrocystin/polyductin)
- PLG (plasminogen)
- POLE (DNA polymerase epsilon, catalytic subunit)
- PTS (6-pyruvoyltetrahydropterin synthase)
- REN (renin)
- RHO (rhodopsin)
- SCD (stearoyl-CoA desaturase)
- SERPING1 (serpin family G member 1)
- SPR (sepiapterin reductase)
- SRC (SRC proto-oncogene, non-receptor tyrosine kinase)
- SRI (sorcin)
- SRL (sarcalumenin)
- STS (steroid sulfatase)
- STX1A (syntaxin 1A)
- STX1B (syntaxin 1B)
- STX2 (syntaxin 2)
- TAT (tyrosine aminotransferase)
- TF (transferrin)
- TFPI (tissue factor pathway inhibitor)
- TG (thyroglobulin)
- TGFB1 (transforming growth factor beta 1)
- THBD (thrombomodulin)
- THBS1 (thrombospondin 1)
- TLR4 (toll like receptor 4)
- TNF (tumor necrosis factor)
- TTPA (alpha tocopherol transfer protein)
- TYR (tyrosinase)
- VWF (von Willebrand factor)
